# habp2

Organism: Homo sapiens
Source: Harmonizome dataset GeneRIF Biological Term Annotations
Set type: biological term
Association: gene-biological term associations from literature-supported statements describing functions of genes
Measurement: association by literature curation

hyaluronan binding protein 2. The protein encoded by this gene is an extracellular serine protease that binds hyaluronic acid and is involved in cell adhesion. The encoded protein is synthesized as a single chain, but then undergoes an autoproteolytic event to form the functional heterodimer. Further autoproteolysis leads to smaller, inactive peptides. This protease is known to cleave urinary plasminogen activator, coagulation factor VII, and the alpha and beta chains of fibrinogen, but not prothrombin, plasminogen, or the gamma chain of fibrinogen. Two transcript variants encoding different isoforms have been found for this gene. [provided by RefSeq, Apr 2010] (NCBI Entrez Gene Database, 3026)

Genes (3):
HABP2, HYAL1, SERPINE1
